# panophthalmitis

Organism: Homo sapiens
Source: Harmonizome dataset DISEASES Text-mining Gene-Disease Association Evidence Scores
Set type: disease
Association: gene-disease associations from automated text-mining of biomedical literature
Measurement: association by text-mining

Genes (7):
FBXO7, NR0B1, PPT1, SAG, MUC5B, ITGA2, CD4
